Organism: Homo sapiens
Source: MSigDB 2026.2.Hs, GO biological process

Members (136):
ADCYAP1R1, AFG3L2, AKAP5, AKAP6, ANK2, APLNR, ASPH, ATP1A2, ATP1B1, BDKRB1, BIN1, CACNA1C, CACNA1F, CACNA2D1, CACNB1, CACNB2, CACNG1, CACNG6, CALCA, CALM1, CALM2, CALM3, CALML3, CAMK2D, CAPN3,
CASQ1, CASQ2, CAV1, CBARP, CD19, CD4, CEMIP, CLIC2, CRHR1, CX3CL1, CXCL10, CXCL11, CXCL9, CXCR3, DHRS7C, DIAPH1, DMD, DRD1, EPO, F2, F2R, F2RL3, FKBP1A, FKBP1B, FKBP1C,
FMR1, FYN, G6PD, GPER1, GPR35, GRIN1, GRM6, GSTM2, GSTO1, HRC, IL13, ITGB3, JPH1, JPH2, JPH3, JPH4, KCNK16, KCNN4, LACRT, LYN, MCUB, MIR1-1, MIR133A1, MIR200C, MIR208A,
MIR208B, MIR21, MIR328, MIR499A, MIR93, MS4A1, NOS1, NOS1AP, NPPA, NPSR1, NTSR1, P2RX1, P2RX2, P2RX3, P2RX4, P2RX5, P2RX7, P2RY6, PDE4B, PDE4D, PDPK1, PLA2G1B, PLCG1, PLN, PML,
PPP3CA, PPP3CB, PPP3CC, PPP3R1, PPP3R2, PRKACA, PRNP, PSEN2, PTK2B, RGS9, RYR2, SELENON, SESTD1, SLC8A1, SLN, SNCA, SPG7, SRI, SUMO1, TGFB1, THY1, TLR9, TMBIM6, TMEM38A, TMEM38B,
TOR2A, TRDN, TRPC1, TRPC3, UBASH3B, UBQLN1, UBR3, UCP2, VDAC1, XCL1, YWHAE

Set: GOBP_REGULATION_OF_CALCIUM_ION_TRANSMEMBRANE_TRANSPORT
regulation of calcium ion transmembrane transport
Exact source: GO:1903169
